Gene list: hemocyte proliferation (GO:0035172)
Species: Drosophila melanogaster
Database: FlyEnrichr library GO Biological Process GeneRIF Predicted zscore
Set type: genes predicted for the term from their co-expression with genes already linked to it

Genes (16):
- kibra (kibra)
- AGO2 (Argonaute 2)
- kuz (kuzbanian)
- Sym (Symplekin)
- Spc105R (Spc105-related)
- Cyfip (Cytoplasmic FMR1 interacting protein)
- Klp61F (Kinesin-like protein at 61F)
- rod (rough deal)
- Map205 (Microtubule-associated protein 205)
- Ge-1 (Ge-1)
- Kdm2 (Lysine demethylase 2)
- Hem (HEM-protein)
- Src42A (Src oncogene at 42A)
- cnk (connector enhancer of ksr)
- Pak3 (Pak3)
- Vang (Van Gogh)
